Organism: Caenorhabditis elegans
Source: WormBase development annotations

Genes expressed at this stage: WBPaper00040986 (111):
tlp-1, nhr-25, lin-26, pax-3, pgp-2, eef-1A.1, hnd-1, hlh-16, nhr-68, lgmn-1, F16B12.6, ceh-27, moe-3, pes-1, cdc-5L, cnd-1, egl-5, die-1, mab-5, lir-2, tps-2, hmg-1.2, sma-9, ceh-16, ceh-36,
lin-39, sdz-28, dhhc-10, cwn-1, lin-32, mnm-2, C50F7.5, lsy-27, mel-28, nob-1, sea-1, ttx-3, nhr-69, ceh-21, myrf-2, elt-2, tbx-9, elt-6, pgp-3, dsl-1, his-72, nhr-23, lin-1, mir-57, pha-4,
lin-11, hmg-11, tbx-8, nhr-67, zip-8, nhr-49, aptf-4, dpl-1, dpy-31, nhr-57, ceh-41, hlh-1, hsp-3, attf-4, pal-1, hlh-3, nhr-2, ref-2, eor-1, ZK185.1, pbrm-1, lin-13, hlh-26, T22C8.3, saeg-2,
glp-1, tbx-35, rbm-26, dmd-4, cep-1, skr-8, B0310.2, zip-9, unc-130, mml-1, nhr-79, madf-10, sup-37, fkh-4, C25D7.10, swsn-7, irx-1, elt-1, isw-1, mep-1, ceh-6, F21D5.9, ceh-43, attf-2, egl-27,
gadr-1, ref-1, nhr-171, R144.3, tbx-38, vab-7, pros-1, tbx-11, nfyb-1, alr-1, sdz-38

Life stage: 200 min post first-cleavage Ce
The time period encompassing the 200th minute post first cleavage at 20 Centigrade with respect to Sulston's lineage tree.
Identifier: WBls:0000311
Parent terms: is a occurrent; is a C. elegans life stage occurring during gastrulation; part of gastrulating embryo Ce
